Structure: adult glutamatergic neuron
Species: Drosophila melanogaster
Database: Alliance of Genome Resources curated wild-type expression
Description: Any glutamatergic neuron of the adult.
Identifier: FBbt:00058208
Parent terms: is a adult neuron; is a glutamatergic neuron
Child terms with annotated genes: lamina monopolar neuron L1 (7); T3 neuron (2); distal medullary amacrine neuron Dm1 (2); distal medullary amacrine neuron Dm3 (2); distal medullary amacrine neuron Dm4 (2); distal medullary amacrine neuron Dm5 (2); medulla intrinsic neuron Mi9 (3); transmedullary Y neuron TmY5a (2); medulla tangential neuron Mt11 (1); lobula tangential neuron LT4 (1); lobula columnar neuron LC4 (3); lobula columnar neuron LC5 (1); lobula columnar neuron LC8 (1); lobula intrinsic neuron Li1 (1); translobula plate neuron Tlp1 (1); translobula plate neuron Tlp3 (2); Y neuron Y1 (2); ventral giant horizontal cell HSS (1); DN1a neuron (9); DN1p neuron (12); distal medullary amacrine neuron Dm8 (6); adult dorsal posterior Ilp7 (female) neuron (1); adult doublesex aDN neuron (3); adult allatostatin A neuron of superior lateral protocerebrum (1); adult female pheromone-sensing neuron of leg (3); adult octopaminergic and glutamatergic neuron (1); adult glutamatergic doublesex AbN neuron (2); mushroom body output neuron 1 (1); transmedullary neuron Tm5c (8); transmedullary neuron vGlutTmnew1 (1); transmedullary Y neuron vGlutTmYnew1 (1); Y neuron vGlutYnew1 (1); medulla intrinsic amacrine neuron vGlutMi Amnew1 (1); medulla intrinsic neuron vGlutMinew1 (1); distal medullary amacrine neuron vGlutDmnew1 (1); medulla intrinsic neuron vGlutMinew2 (1); translobula plate neuron vGlutTlpnew1 (1); glutamatergic local interneuron of the adult antennal lobe (3); adult post-embryonic ventral posterior Ilp7 (female) neuron (3); medulla directional M6 local neuron (2); distal medullary amacrine neuron Dm12 (1); transmedullary Y neuron TmY14 (3); lobula plate intrinsic neuron LPi4-3 (1); lobula plate intrinsic neuron LPi3-4 (1)

Genes expressed here (2):
- Tdc2 (Tyrosine decarboxylase 2): (adult stage, in situ reporter) PMID:32060912
- VGlut (Vesicular glutamate transporter): (adult stage, in situ reporter) PMID:32060912; (adult stage, in situ reporter) PMID:35525241

Further genes annotated to more specific terms (47):
- Abd-B (Abdominal B)
- ap (apterous)
- AstA (Allatostatin A)
- AstC (Allatostatin C)
- bsh (brain-specific homeobox)
- CCHa1 (CCHamide-1)
- CG11155 (uncharacterized protein)
- CG17646 (uncharacterized protein)
- CG2162 (uncharacterized protein)
- CG44774 (uncharacterized protein)
- ChAT (Choline acetyltransferase)
- Clk (Clock)
- clumsy (clumsy)
- CNMa (CNMamide)
- cry (cryptochrome)
- dac (dachshund)
- DIP-alpha (Dpr-interacting protein alpha)
- DIP-beta (Dpr-interacting protein beta)
- DIP-delta (Dpr-interacting protein delta)
- DIP-eta (Dpr-interacting protein eta)
- DIP-gamma (Dpr-interacting protein gamma)
- Dll (Distal-less)
- dsx (doublesex)
- elav (embryonic lethal abnormal vision)
- ey (eyeless)
- FMRFa (FMRFamide)
- fru (fruitless)
- gcm (glial cells missing)
- Gfrl (Glial cell line-derived neurotrophic family receptor-like)
- gl (glass)
- Grik (grik)
- Ih (I[[h]] channel)
- Ilp7 (Insulin-like peptide 7)
- KaiR1D (Kainate-type ionotropic glutamate receptor subunit 1D)
- kn (knot)
- mbl (muscleblind)
- nAChRalpha5 (nicotinic Acetylcholine Receptor alpha5)
- Nplp1 (Neuropeptide-like precursor 1)
- ort (ora transientless)
- Pdfr (Pigment-dispersing factor receptor)
- Pdp1 (PAR-domain protein 1)
- per (period)
- ppk23 (pickpocket 23)
- ppk25 (pickpocket 25)
- tim (timeless)
- Tlk (Tousled-like kinase)
- vvl (ventral veins lacking)
